microRNA set: Arhgap36
Species: Mus musculus
Database: miEAA, miRTarBase mature

microRNAs (2):
mmu-miR-1955-3p, mmu-miR-344b-3p
